Organism: Drosophila melanogaster
Source: Gene Ontology annotations
Aspect: molecular function
Evidence codes: ISS sequence or structural similarity

Genes annotated directly (1):
- Sirt4 (Sirtuin 4): enables, ISS

GO term: NAD-dependent protein lipoamidase activity
Catalysis of the reaction: (R)-N6-lipoyl-L-lysyl-[protein] + H2O + NAD+ = 2''-O-lipoyl-ADP-D-ribose + L-lysyl-[protein] + nicotinamide.
Identifier: GO:0106419
Parent terms: is a acyltransferase activity, transferring groups other than amino-acyl groups
